abnormal kidney medulla morphology
Mus musculus, Mouse Genome Informatics, Mammalian Phenotype annotations of single-gene genotypes

any structural anomaly of the inner portion of the kidney consisting of the renal pyramids

Identifier: MP:0003014
Synonyms: abnormal renal medulla
Parent terms: is a abnormal kidney morphology
Child terms with annotated genes: abnormal kidney medulla development (2); kidney medulla hypoplasia (3); abnormal kidney pyramid morphology (19); kidney medulla cyst (14); abnormal kidney outer medulla morphology (4); abnormal kidney inner medulla morphology (8); kidney medulla atrophy (10); absent kidney medulla (1)

Genes whose perturbation gives this phenotype (15):
- Ace (angiotensin I converting enzyme): Ace<tm1Mcf>/Ace<tm1Mcf> PMID:8598926; Ace<tm9Keb>/Ace<tm9Keb> PMID:21115616
- Aprt (adenine phosphoribosyl transferase): Aprt<tm1Dwm>/Aprt<tm1Dwm> PMID:8864750
- Aqp2 (aquaporin 2): Aqp2<tm1.1Ask>/Aqp2<tm1.1Ask> PMID:11035038
- Bcl2 (B cell leukemia/lymphoma 2): Bcl2<tm1Dlo>/Bcl2<tm1Dlo> PMID:8170972
- Esrrg (estrogen-related receptor gamma): Esrrg<tm1Rev>/Esrrg<tm1Rev> PMID:21138943
- Fgf10 (fibroblast growth factor 10): Fgf10<tm1Ska>/Fgf10<tm1Ska> PMID:11062007
- Gpc3 (glypican 3): Gpc3<tm1Fil>/Y PMID:10402475; Gpc3<tm1Arge>/Y PMID:11846487; Gpc3<tm1Snd>/Y PMID:10964473; 3 more
- Hsd17b2 (hydroxysteroid (17-beta) dehydrogenase 2): Hsd17b2<tm1Mpo>/Hsd17b2<tm1Mpo> PMID:18048640
- Kl (klotho): Kl<m1Anu>/Kl<m1Anu>
- Pbx1 (pre B cell leukemia homeobox 1): Pbx1<tm1Mlc>/Pbx1<tm1Mlc> PMID:12591246
- Ren1 (renin 1 structural): Ren1<tm3Gom>/Ren1<tm3Gom> PMID:14563659
- Rhcg (Rh family C glycoprotein): Rhcg<tm1Tigm>/Rhcg<tm1Tigm> PMID:23281477
- Sctr (secretin receptor): Sctr<tm1Bkcc>/Sctr<tm1Bkcc> PMID:17283064
- Sugct (succinyl-CoA glutarate-CoA transferase): Sugct<tm1.2Kald>/Sugct<tm1.2Kald> PMID:31722069
- Tcf21 (transcription factor 21): Tcf21<tm1Jrt>/Tcf21<tm1Jrt> PMID:10572052

Further genes annotated to more specific terms (34):
- Adamts1 (ADAM metallopeptidase with thrombospondin type 1 motif 1)
- Agt (angiotensinogen)
- Akr1b1 (aldo-keto reductase family 1 member B)
- Arsk (arylsulfatase K)
- Cdkn1c (cyclin dependent kinase inhibitor 1C)
- Col4a1 (collagen, type IV, alpha 1)
- Crim1 (cysteine rich transmembrane BMP regulator 1)
- Dzip1l (DAZ interacting protein 1-like)
- Fgf7 (fibroblast growth factor 7)
- Fryl (FRY like transcription coactivator)
- Fstl1 (follistatin-like 1)
- Glis2 (GLIS family zinc finger 2)
- Id2 (inhibitor of DNA binding 2)
- Invs (inversin)
- Lepr (leptin receptor)
- Lgmn (legumain)
- Mmp14 (matrix metallopeptidase 14 (membrane-inserted))
- Mmp17 (matrix metallopeptidase 17)
- Nek8 (NIMA (never in mitosis gene a)-related expressed kinase 8)
- Nfat5 (nuclear factor of activated T cells 5)
- Nphs1 (nephrosis 1, nephrin)
- Pax2 (paired box 2)
- Pde1a (phosphodiesterase 1A, calmodulin-dependent)
- Pkd1 (polycystin 1, transient receptor potential channel interacting)
- Pkd2 (polycystin 2, transient receptor potential cation channel)
- Ptgs2 (prostaglandin-endoperoxide synthase 2)
- Ret (ret proto-oncogene)
- Sclt1 (sodium channel and clathrin linker 1)
- Sdc4 (syndecan 4)
- Slc12a1 (solute carrier family 12, member 1)
- Slc3a1 (solute carrier family 3, member 1)
- Slc4a1 (solute carrier family 4 (anion exchanger), member 1)
- Umod (uromodulin)
- Vamp8 (vesicle-associated membrane protein 8)
